# Macrophage, Embryo

Organism: Mus musculus
Source: CellMarker 2.0
Tissue: Embryo
Condition: normal

Marker genes (2):
- Marco (macrophage receptor with collagenous structure): experiment (PMID 33570494)
- Vcam1 (vascular cell adhesion molecule 1): experiment (PMID 33570494)

Cell Ontology: CL:0000235
Papers: EKLF/KLF1 expression defines a unique macrophage subset during mouse erythropoiesis. eLife 2021 (PMID 33570494)
